keratinocyte
Homo sapiens, Harmonizome dataset TISSUES Text-mining Tissue Protein Expression Evidence Scores

Skin cell, of the keratinized layer of epidermis: its characteristic intermediate filament protein is cytokeratin. A cell of the stratum spinosum of the epidermis. (BRENDA Tissue and Enzyme Source Ontology, BTO_0000667)

Set type: tissue
Association: protein-tissue associations from automated text-mining of biomedical literature
Measurement: association by text-mining

Genes (1321):
IVL FLG LORICRIN KRT10 DSG3 DSG1 KRT1 KRT14 IL1A COL17A1 TGM1 TP53 FGF7 KRT16 COL7A1 TNF ICAM1 TGFB1 CDH1 DSP S100A7 EGFR FN1 TRPV3 CASP14
IL1B MMP1 JUN ABCA12 CCL27 MMP9 KRT17 CXCL8 PPL KRT5 TYR CCL17 DEFB4A TSLP AKT1 VDR JUP CAMP DSC1 S100A8 CXCL1 IL6 HRAS CXCL10 CDKN1A
KRT15 CCL2 CDSN CASP3 FERMT1 HBEGF S100A9 PCNA KLK7 F2RL1 TLR2 BNC1 LAMB3 KLK5 MC1R SFN AREG CD4 MMP2 SPINK5 ITGA6 KRT13 CDKN2A PKP1 FOS
CSF2 IL31 DSC3 PTGS2 SPRR1B STAT3 CRABP2 CCL20 FGF2 KRT9 LAMC2 CCND1 DSC2 CD44 DEFB103B AQP3 LAMA3 PLAU DST FGFR2 PLG KRT6A FOSL1 TMC8 CSTA
KRT2 RNASE7 ITGB4 FASLG TERT TLR4 CXCR2 TGFB2 BAX PPARD PTHLH DEFB103A KRTDAP STAT1 KRT81 LGALS7B CYP27B1 XPC CASP8 IL10 AHR SMAD2 ATP2A2 NOTCH1 EVPL
CDK4 GJA1 PLAAT4 NGF RAC1 TLR3 DNTT RAC3 SPRR2A ITGA3 TGM3 KRT4 DMKN ZNF750 HMOX1 SRC MMP3 CARD17P S100A11 TIMP1 MITF RB1 RBP2 SMAD4 DSG2
CDK2 TRPV1 HAS3 IGF1 KRT86 CCL22 PARP1 MMP28 MAPK14 JUND FLG2 CAT NFKBIA VEGFA ODC1 CXCL9 IL18 MMP10 KITLG LAMB2 TNC BCL2L1 CYP1A1 ATP2C1 DNASE1L2
HAS2 RARS1 SLURP1 GLB1 TRPV4 SPRR3 SDC1 JUNB TYRP1 IL1RN ITGB1 UBE3A FGF1 SKI CCL5 NFX1 GLI1 ADSL KLF4 MMP19 PPARG MMP14 SMAD3 ANXA5 SOD2
TNFSF10 GADD45A CXCR3 GJB2 CCL13 PRF1 TAC1 NPS CXCL11 LYNX1 HLA-B S100A7A KLK6 POMC GLI2 GJB3 MPO FOXN1 RDH16 MAPK8 S100A2 TCHH CALML5 SELE SCEL
MIR203A SEBOX NID1 HGF KRTAP11-1 KRT8 CASP9 MKI67 OR2AT4 PADI1 ZHX2 CCR6 TGM5 TFAP2A NIPAL4 AAGAB SPINK9 BMI1 CCL3 LCE3C IL20RA CCHCR1 PPARA PI3 IL20RB
VCL CD40 MTOR CD79A SMAD7 TGFBR2 FGF10 MYO5A CD86 GZMB PRDX5 CLDN1 HRNR KRT6B STYK1 RPTN MLPH AATF MAPK3 MDM2 TIMP2 SERPINB2 MED1 VCAM1 TNFRSF1A
CD36 HLA-C CD34 TRPA1 CYP1B1 GRHL3 CLIC4 HSPA4 IL4 TMC6 POU2F3 RELA EREG ANXA9 CD68 MAP2K3 MED4 PLCG1 CCNB1 INS ILK SERPINB13 TGFB3 CALM3 CALM2
CALM1 MYD88 KEAP1 LCE3A PTAFR KRT72 IL2 MMP13 CLDN7 ST14 CTNND1 CXCL2 GJB5 MLANA DNAH8 JAK2 RARG KPRP CDK6 BIRC5 ELANE TP63 TLR5 CTNNB1 SCARB2
CDC42 KRT7 SERPINB1 H2AX DEFB1 KAZN TOM1L1 OCLN KLK8 LEF1 IL36R LCE3B SP1 XPA CXCL5 DES KRT18 LGALS7 MYC IL17A EDN1 CD109 EPN3 PMEL CDH2
PTEN UGCG ATM IKBKG SCARB1 IL22RA1 ALOX12B SDR16C5 YY1 TRPV2 MET DECR1 IRF1 IFNK TJP1 KRT19 SLPI GSTA1 E2F4 MICA CARD14 TNFRSF1B CDKN1B ERBB2 SPG7
ESF1 STAT6 GSTA4 SIK1 ADAM17 GNLY FBN1 TFRC CD58 CDK2AP1 TRIM21 GPX1 ITGAL CD200 IFNA1 ALOXE3 CD1A FGFBP1 GSTA3 FLII BNC2 HMGB1 NFE2L2 RAB27A LOX
IL22 BCL2 IL17C DSG4 MMP7 MCUB TXN ID1 GSTA2 CCR5 NECTIN1 ALB PTH FOSB PTCH1 ELMO2 IGFL1 TLR9 WDR48 PLEC CASR LGALS3 RXRA ECPAS HSPD1
IL19 TLR1 CDK1 SHH SOCS3 POLI CCL26 HLA-E GPX4 CYP26A1 IL7 AIM2 NGFR CXCR1 RPS6KA5 TIMP3 LRIG1 MIF DDB2 GPX5 OSMR PPIG MMP12 CCN2 HBD
ANXA2 CLDN4 HIF1A SPINK6 BMP4 ELF3 FYN E2F5 CRYZ SPTLC2 FADD KLF5 ANGPTL4 HCAR2 PRKCH HOXC13 NF1 IL1R1 NR3C1 CHRNA4 ANXA8L1 PAH RHBDL2 RIPK1 HACL2
THBS1 CD80 FURIN A2ML1 TMEM45A IFNL1 PLD2 GJB6 ANXA1 SHARPIN PDCD4 MST1 PRKD1 TRPM8 CAV1 S100A12 IGFBP3 CREB1 SIRT1 SERPINE1 VNN3P KNG1 RBP1 FERMT2 CHEK1
FABP5 PADI3 HRH4 P2RY2 KRT3 APOBEC3A SLC27A4 THBD LGALS1 B2M E2F6 PTPRK CTRL LCN2 OVOL1 CRHR1 CALCA CRAMP1 PTPN11 CYP24A1 NEXN ELAVL1 CCNE2 RNASEH2A PDGFB
CCL11 ALPG ALPL IGF1R ALPP GAPDH TLR7 PLA2G1B PXN SNRNP70 CISH PKP3 LONP1 PTGS1 SOCS1 MIR31 PSIP1 ANKK1 IL23A CDH13 EXPH5 GOT2 FA2H HLA-DRA CDC25C
IKBKB ADAM10 ELF5 SSH1 MAP3K7 GCLC CD151 RBPJ TRAIP TXNRD3 DDIT3 THY1 RALA CCR10 PRKN TGFBR1 NES CNN2 KRT20 IGFLR1 ITGB6 HBB ESR1 CCL8 PYCR1
PCBD1 ALOX15B CTSS CYP2S1 EPC2 CD276 CALML3 ATF3 ID2 RASGRP1 FABP4 IFNB1 ACTG1 STS TF MAPK11 MX1 CA9 ACTB IL33 MICOS13 ECM1 MAML1 HAS1 HBA1
MECOM F2R DCD IL1R2 RDH11 LCE5A RIGI SPRR2D MMP8 GPR135 ODF1 AP1S3 HSP90AA1 JAG1 RMDN3 ITGAM FRAS1 IRF3 NOX1 PTPRD KLF10 HBA2 EPGN RO60 AKR1C2
ACER1 BLMH CD40LG ERBB3 LAMP3 PLAT IL2RA CCN3 MME MPDZ VCAN RAB12 HDAC1 EDNRB BIRC2 SIRT3 CRH ELOVL6 CMA1 CXCL3 TGM2 TFDP1 MAPK9 ITGB8 GDF6
DKK1 CTSL CDK2AP2 FST KLHL20 CTSB CSN1S1 CCR2 ETS1 IL13 PTPN12 DCT PERP ITGB2 P2RX7 HNF4A CTSD OSM CEBPB HOPX MALL SPP1 MCAM GCLM KRT27
WIF1 DCN DEGS2 S100A6 RNGTT HDAC9 SERPINB4 LGALS8 AR NAA80 EGR1 TIAM1 HELLS CHUK LCE3D IL3 RASA1 BMP6 ITGB7 TMTC3 PTK6 NOS3 NUMA1 SDC2 CRLF2
MBTPS1 CD1D HLA-A IFI16 CLEC2A REL CRNN HHAT ERBB4 NFIC ITGA2 NFIX CIT HOXC10 CCR3 HRH1 MAP2K6 COL1A2 DLG1 E2F7 NLRP3 IL26 CTSV RPS6KB1 NOG
ADAM9 CCR7 BCL11B SNAI2 AHNAK TIA1 PLET1 NELFCD RHOB GSK3B NQO1 KRAS ITGA5 DNM2 ADM PGGT1B IL15 GRHL2 CNR1 TLR6 GSN TAFA4 ZYX TSPO AP2B1
NANOG ANK1 CYFIP2 HSD17B1P1 LHX2 JAK1 PADI2 ARNT SPRR4 SRRM1 PLPP7 RAP2B CCR8 RAB1B TRIM32 CARMIL2 ICAM3 MGST2 SAR1A ZNF254 ARF3 SGK3 E2F3 SERPINB6 CADM1
SERPINB3 CDC45 RIPK3 MKNK1 TNFSF12 SOX2 ALDH4A1 HLA-DRB1 BCAM HPX CSNK2A1 GSTP1 YWHAB SDF4 CD46 ASB6 TEP1 ABCG2 IL24 RARRES2 CCL4 ADRB2 IRF6 NTF3 FLT1
CXCL6 POFUT1 ANGPTL6 SPRR1A NOS2 FCER2 TRPC1 WNT5A IL13RA1 KLRG2 CLEC2L FGFR3 DNAJC4 ESR2 PHLDB2 CD207 ROCK1P1 ADGRF4 ZFYVE9 CTTN GBA1 USF1 TEK NAT1 FOXM1
TRADD NOD2 SPINT1 KLK12 IGF2 INSR CDC25A LYPD2 HLA-G NIPBL MATN2 HYAL2 ALDH1A3 IL18BP EPCAM NFAT5 HECA MPZL3 ORAI1 OPRPN HSPG2 KLK14 SMPD1 PPP1R13L HLA-DRB4
TYK2 HOXC8 KDM6B LY6D VIP LMNB1 CD74 CREBBP RPL18A NTRK1 SOSTDC1 MED10 TSC22D1 AFDN HNRNPAB LOC102724852 TREX2 CD59 CUX1 H3-7 ADCY2 SDC4 ERCC1 TRIM16 TNFRSF21
DEFB127 LAP3 F9 BIRC3 TXNDC9 IPO13 CD69 H3-3B H3-3A MMP26 MREG PTGDS LGI3 IL17RA CES1 HAX1 BMP1 C5AR1 DNASE1 AGER KRT77 PRDX2 IL4R CD83 ROCK1
SUPV3L1 PROCR PTGER4 AIFM1 CXCL16 UBE2M INHBA GCHFR BCL7B PIAS4 RTKN2 GPR143 CSK KRT33A AKR1C3 PAK1 LEP GSS NUCLEOLIN NTF4 EPN1 NOTCH2NLA DEK XIAP CDKN2B
ERCC2 NOTCH2 FLOT2 NR1H3 ZMYND8 HSPA1A CGN SP2 CALR RAP1GAP RCC1 CD1B IRF2 NDUFB7 BTC PCLAF HS2ST1 LYZ PILRB MNX1 CARM1 H2AC6 CDKN1C GRB2 TRIM29
NIBAN2 LMNA SDCBP2 ITGA4 DLL1 DUOX1 SLC2A1 BHLHE41 PLPP3 EDAR C3 KAT5 NCOR1 CERS3 CDC20 TYRO3 SASH1 SMO TNFSF18 DIABLO FTL CHKA HOXB7 CERS1 ATN1
IL36B COASY IFITM2 GC DHRS9 PRDM10 SLC30A1 HSPA6 NRBF2 CCL7 CST6 MAU2 ALDH3A2 TIRAP CCL28 EIF4EBP1 EDNRA HSPA1B GFAP CCND2 PSORS1C2 PTPN3 ITGAV IFNA8 KRT12
NR1H2 MAP3K8 UTF1 SOX9 ADSS2 SYVN1 TACR1 LMNB2 CPSF4 ITGAX NFE2L1 MGAM OGG1 AK7 PLAUR CTSE YAP1 GATA3 DLX3 MSRB2 KLK1 CLASP2 MMP21 SSH3 BSG
OPRM1 PTPA GGCT HPSE RHBDF2 EIF4A2 PNRC1 MGST1 CDCA5 SIPA1L1 NFIB TUBA1A KRT37 PDPN FREM1 CD1C TFAM SPRR2B ANPEP RABGGTA S100A3 TYMP NFKB1 CEP55 MMP25
MPDU1 MOB1B CARS1 MIR184 ATRAID SELL PTPN1 KRT79 ID3 IGFBP5 ANXA4 SPARC CYP2U1 SUGCT CDH3 CXCL12 FBL RASSF9 TBX3 FGFR1 MIR21 ATP13A3 GJB4 PHLDA1 MC2R
FBLL1 BLOC1S3 MED21 NUB1 NID2 FASN MXI1 YES1 ANO9 FTH1 ATR AKR1C1 CBLC CASP5 OAS2 KLRK1 KAT2B MYBL2 MARK3 ALCAM MT2A HOXA5 RELB EPB41 TMSB4X
ZNF32 TCHHL1 MIB1 SOD3 ATP2C2 RND3 IRF7 PLXNC1 CIB1 FGF22 ITGAE BPIFB2 CD7 GSR EPHA2 CST2 STK40 TP73 GCH1 WNT10B CYP4F3 IFNG TRPC4 PKN1 USP12
LTA4H MIR197 ARHGAP29 PGF NRAS PTPN13 NFE2L3 F3 XRCC6 ASIP AP1AR KRT31 DCTN1 GJA4 MAP3K5 PTGES IDO1 FMOD S100A10 AMN1 EFNA3 GRHL1 TMPRSS11E PWP1 HSPA8
TNFRSF10D PLK4 EPS8 OAT KLF16 CADM2 TRAPPC8 IRAG1 SMOC1 SMOC2 DDX60 MTFP1 ALDH3A1 MIR107 NDUFA13 RPL10AP3 IFNE TFDP3 ENDOG POLR1A HYAL3 ARHGEF16 MAP3K1 CYP4F11 CINP
CYP4F8 GLIS1 KCNK9 UBA2 USP15 PSME4 MIR145 RAB37 EXTL2 WDR62 SAE1 RGPD1 PSMD14 P2RY11 PPAN-P2RY11 ASTL RPS6KA2 RAD54B NFE2 MAGOH ERO1A ARHGEF7 MATN4 TNFRSF17 RPL10A
F8A1 F8A2 SLC25A3 CSF2RB ACIN1 TNFRSF18 ACSL1 FOXN3 ERF MAGOHB MIR363 STRAP CAPZB DNMT1 TOP1 ALDOA BAG1 HPGD GLCE PLIN2 PIK3R3 CCL24 DHODH NR4A2 ACSL5
PPM1A SORBS2 PCYT1B PDE4C HTN1 DNMT3A IFI44 P2RY6 TNFSF13 RAPGEF1 GJC3 RANGAP1 HBP1 SULT1E1 CLEC4E CERT1 XYLT2 SIVA1 MAL2 HSF1 ACO1 CLK1 PRDX1 HMGCR CAPN2
E2F1 SUMO3 AQP2 CTSH FAAH GREM2 SUMO2 NPM1 CSTB DPT LHB IPO8 RANBP2 PDCD11 CAST CDK5 HRK ACO2 MAGEB2 APLF IER2 CYP26C1 LOXL2 UGT1A3 UGT1A7
AGO2 UGT1A10 UGT1A8 UGT1A5 UGT1A4 COL3A1 GAB1 PNPO TRAF1 ABCA7 RAB13 C1QTNF12 UGT1A9 PLCH2 MIR212 STIL DBP ECI1 SENP1 SYPL1 IFNL2 SPTLC1 ZNF217 PTK2 CLEC6A
NFKBIE HNRNPD NOXA1 CANX PIAS2 UNG SYNPR STRA6 PLA2G10 H1-2 MIRLET7C FKBP7 RCHY1 FKBP9 HMGA2 PPIF MUC17 TNFRSF13B GAS2 DUSP4 VDAC2
